Organism: Homo sapiens
Source: Gene Ontology annotations
Aspect: molecular function
Evidence codes: EXP inferred from experiment; IBA biological aspect of ancestor; IDA direct assay; IEA electronic annotation; IMP mutant phenotype; ISS sequence or structural similarity; NAS non-traceable author statement; TAS traceable author statement

Genes annotated directly (9):
- ATP2A1 (ATPase sarcoplasmic/endoplasmic reticulum Ca2+ transporting 1): enables, IDA PMID:1329967; IDA PMID:8729696; TAS; IEA; 2 more
- ATP2A2 (ATPase sarcoplasmic/endoplasmic reticulum Ca2+ transporting 2): enables, IDA (part of regulation of cardiac muscle cell membrane potential; occurs in sarcoplasmic reticulum) PMID:16402920; TAS (part of regulation of cardiac muscle cell membrane potential; occurs in sarcoplasmic reticulum; part of sarcoplasmic reticulum calcium ion transport; occurs in sarcoplasmic reticulum; part of positive regulation of heart rate) PMID:22679139; EXP PMID:28890335; TAS; 2 more
- ATP2A3 (ATPase sarcoplasmic/endoplasmic reticulum Ca2+ transporting 3): enables, EXP PMID:15028735; TAS PMID:8809064; IDA PMID:9843705; TAS; 2 more
- ATP2B1 (ATPase plasma membrane Ca2+ transporting 1): enables, TAS PMID:8396145; TAS; IEA; IBA
- ATP2B2 (ATPase plasma membrane Ca2+ transporting 2): enables, NAS PMID:1313367; EXP PMID:15829536; EXP PMID:17234811; IDA PMID:7929331; 3 more
- ATP2B3 (ATPase plasma membrane Ca2+ transporting 3): enables, TAS PMID:8765088; TAS; IEA; IBA
- ATP2B4 (ATPase plasma membrane Ca2+ transporting 4): enables, IMP PMID:8530416; TAS; IEA; IBA
- ATP2C1 (ATPase secretory pathway Ca2+ transporting 1): enables, IMP PMID:10615129; IDA PMID:12707275; IDA PMID:12810057; EXP PMID:16192278; 4 more
- ATP2C2 (ATPase secretory pathway Ca2+ transporting 2): enables, IDA PMID:15677451; IDA PMID:15831496; EXP PMID:16332677; EXP PMID:30923126; 2 more

Shown not to apply (1):
- ATP2C1 : enables, IDA PMID:16192278

GO term: P-type calcium transporter activity
Enables the transfer of a solute or solutes from one side of a membrane to the other according to the reaction: ATP + H2O + Ca2+(in) = ADP + phosphate + Ca2+(out).
Identifier: GO:0005388
Synonyms: ATP-dependent calcium transmembrane transporter activity; calcium transmembrane transporter activity, phosphorylative mechanism; calcium transporting ATPase activity; calcium-transporting ATPase activity
Parent terms: is a calcium ion transmembrane transporter activity; is a P-type ion transporter activity; is a ATPase-coupled monoatomic cation transmembrane transporter activity
Child terms with annotated genes: P-type calcium transporter activity involved in regulation of cardiac muscle cell membrane potential (1); P-type calcium transporter activity involved in regulation of presynaptic cytosolic calcium ion concentration (1); P-type calcium transporter activity involved in regulation of postsynaptic cytosolic calcium ion concentration (1)
